Gene list: Dihydropteridine reductase deficiency ORPHA:226
Species: Homo sapiens
Database: Enrichr library Orphanet Augmented 2021
Set type: genes associated with a disease
Resource: http://www.orphadata.org/

Genes (101):
SLC25A23, PMVK, TMEM278, MT3, SNAP25, CDK5R2, TCEAL6, ALDH4A1, PEBP1, LGI3, GATB, CAMTA1, DUSP26, ECHS1, RAB40B, GABRG1, GCSH, SMIM10L2B, CALY, AQP4, PRR18, CNP, SOD1, ETNPPL, IL17D,
PLPPR1, PHYHIPL, ENHO, HAPLN2, STXBP1, TXN2, FAM43B, PARK7, FDX2, ATP5PF, ATP6V0E2, HEPN1, SNTA1, SERPINI1, PHYH, TMEM235, MMD2, ABHD14A, PRRT1, SNCB, SLC38A3, SCG5, ASPNAT, QDPR, RAB3A,
SLC6A1, TTBK1, HPCA, TMEM151A, CPLX1, SLC25A4, PHYHIP, HDAC11, COPS6, CHCHD6, MAG, LRRC20, PFDN2, RNF208, KHK, TUBB4A, COPRS, TCEAL5, TSR2, PRKAR1B, OPALIN, NTSR2, FNDC4, MOCS2, CAMK2N1,
B4GAT1, C2orf72, NDUFA8, RBP4, GOT1, GAMT, MDH1, TMEM59L, HAPLN4, PC, GPR62, TUBG2, ECE2, ALDOC, PLP1, RIDA, OGDHL, SLC25A18, NEIL2, FAM163B, ATP2B2, PDXP, VSTM2B, SEPHS1P6, AGT,
NDUFB8
